Cell type: Oligodendrocytes, Hypothalamus
Species: Mus musculus
Database: singleCellBase
Papers: The cellular and molecular landscape of hypothalamic patterning and differentiation from embryonic to late postnatal development | Tanycyte-Independent Control of Hypothalamic Leptin Signaling
Tissue: Hypothalamus

Markers, PMID 32868762 (1):
- Olig2 (oligodendrocyte transcription factor 2)

Markers, PMID 30941008 (1):
Olig2
